Carcinoscorpius rotundicauda: curated Gene Ontology annotations
Source: UniProt-GOA
Evidence codes: IPI physical interaction

protein binding (molecular function, GO:0005515)
- CRP-1 (Pentraxin family member): enables, IPI with UniProtKB:O00602 PMID:17581635; enables, IPI with UniProtKB:Q2TS30 PMID:17581635
- NFkB (RHD domain-containing protein): enables, IPI with UniProtKB:Q20KN0 PMID:16537509
- Q20KN0 (IkB): enables, IPI with UniProtKB:Q20KN1 PMID:16537509
- GBP (Galactose-binding protein): enables, IPI with UniProtKB:Q2TS39 PMID:17581635
